microRNA set: TEFM
Species: Homo sapiens
Database: miEAA, NPInter mature

microRNAs (3):
hsa-miR-208a-3p hsa-miR-208b-3p hsa-miR-499a-3p
